Integrin cell surface interactions
Homo sapiens, Enrichr library BioPlanet 2019

Set type: genes taking part in a curated pathway
Resource: https://tripod.nih.gov/bioplanet/

Genes (85):
RASGRP1, COL4A1, BSG, ITGAD, ITGA11, TLN1, COL4A2, ITGB1, ITGAX, CRK, IBSP, BCAR1, ITGA6, LAMB1, ITGAE, PTK2, ITGA2B, COL4A3, ITGB3, SRC, JAM3, CSK, ITGB7, ITGA3, VWF,
ITGAV, ITGB4, ICAM1, LAMC3, TNC, COL1A2, SOS1, FGA, RAPGEF3, VCAM1, COL4A5, PTPN1, ITGA5, ITGA9, ICAM2, SHC1, LAMA1, RAP1B, COL4A4, FGB, ICAM4, THBS1, ITGA8, JAML, APBB1IP,
COL2A1, ITGB2, LAMC1, ITGB8, LAMA5, ITGB6, FN1, RASGRP2, COL1A1, FBN1, VTN, ITGAL, RAPGEF4, PECAM1, PDPK1, LAMB2, ITGA7, ITGB5, AKT1, F11R, SYK, SPP1, ITGA1, MADCAM1, FGG,
RAP1A, ITGAM, JAM2, ITGA10, ITGA2, CDH1, ICAM3, LAMA2, ITGA4, GRB2
